Set: RUNX1 (human)
Organism: Homo sapiens
Source: Enrichr library TRANSFAC and JASPAR PWMs (part 1 of 2)
Set type: genes with a predicted binding motif of a transcription factor near the promoter
Resource: http://jaspar.genereg.net/html/DOWNLOAD/

Genes (3853):
LRRN4CL, HIGD1A, KRT16, KCNAB2, SNX8, AAK1, YJEFN3, PSG1, MMP9, PALS1, ZMYND8, ZNF705D, LYPD4, LIMK2, DMTN, NCMAP, GARIN3, LUM, SOSTDC1, RGS19, WFIKKN2, ATXN10, KCP, PROK2, RPGR,
TFCP2L1, AVPR1A, NDUFA11, DBH, MLH3, ITGB4, ZFP62, SUFU, MMP19, FBXO39, MBD1, MEPE, ZZZ3, ZNF544, SRPK3, SH3TC1, NPY5R, ESX1, H2AC19, DDX11, FBXO4, LRRC8B, SCARA3, SLC35A2, RSPO2,
UBE4B, UBE2K, FCGR3B, FIGLA, CHAC1, CHRNA1, ASNSD1, IGSF9, TMEM132A, CYP4F8, HIVEP1, STRIP2, PHACTR1, TNC, LAS1L, NT5DC2, TMED7, KDM4B, KCNE4, TMEM108, PGPEP1, IGSF21, COL4A6, LCE3D, SERBP1,
NDP, PRR20B, MFSD6L, TLCD4, UGGT2, ZNF283, EGR2, GNAZ, PTHLH, EPG5, P2RX5, USP5, VPS39, NR2C2, RAP1GAP, PTPN23, SEC24A, FCGR3A, SACK1H, C11orf42, DDX41, MDC1, NCALD, TCN2, PPY,
CCNDBP1, KLHL13, MATN4, EPHX3, CYBA, TES, PURG, SURF6, CACNB1, LPP, WDFY3, VAPA, EVI5L, TMEM212, SLC6A1, COPS7A, RAP1GAP2, NFE2L2, LTBP3, TLCD3B, IGFL3, CHCHD4, IQCE, SLC46A3, BAIAP3,
UGT1A10, NMNAT3, HIPK4, BID, ANKRD11, FCGBP, SLC38A6, DRD2, SYNRG, PLEKHJ1, STEEP1, EIF2AK3, GAL3ST2, GPR137, DPP7, C3AR1, WASHC3, RBM19, SLC25A31, ASTN1, PNPLA7, RAB27A, MID2, LYPD1, SP2,
LCE1B, C1QL3, KRTAP10-6, SUMF1, GH2, CRYGN, INS-IGF2, CDK10, PPP1R13B, ARPC1A, LHFPL4, CDC7, CACNA1A, C16orf78, TXNDC17, RNF180, ALPP, PGM2L1, BABAM1, MMRN2, RUSC2, MUTYH, BAGE3, PSMA3, ADORA3,
OSGIN1, CCL7, SCO1, RASSF6, ZNF185, TMC7, IL22RA2, LOC647310, TBC1D17, FZR1, HSP90AB1, ZNF580, CES5A, HSPA5, PSG9, UPK3A, ZNF620, NRDC, MCOLN1, SAG, OTOS, PLPPR1, ACTA2, HNRNPL, OPN1MW,
ACRBP, MUC16, PCBP4, CST3, CCND3, RHOXF2, HINT2, CASP2, PLEC, CREBL2, CPED1, FRMD1, STIMATE, BOK, SUSD3, CEP290, AVEN, MPV17L2, MYCBPAP, CYP4F2, SCN4A, EIF5A, PPP1R15B, RASA1, STRA6,
ADGRG3, CH25H, ZNF681, RORA, ERAL1, CDC42EP5, EXOSC10, FAM163A, PPM1D, HLA-DOB, NDUFS6, ST8SIA2, MAPRE2, UIMC1, DEFB110, LRRC3, KRT83, GC, TRABD2A, ERAP2, KRT17, VRK2, XPA, PDK3, INMT,
ITGAD, SLC29A1, SHC1, GALNT14, PRKACB, HTR3C, OR52N4, CBX1, DEPDC5, ABCB5, CALML4, MMD, PRDM9, PDE4A, LIN7A, TNFRSF12A, FCER2, STARD10, VMAC, XPO1, SSTR5, ATG10, MMP7, DPH1, KCNQ4,
ALDH4A1, TARS2, TMEM217, KCNF1, LTA, ZNF555, PRDM11, HADHA, DGKB, SAPCD1, CYBRD1, DES, RGPD1, ZNF675, SHMT2, HES5, MT1A, NOS1, TIRAP, LCE5A, DRC4, CCNP, RPH3A, PLCH2, SMAD3,
MTNR1B, FASLG, FAM76B, ILF2, TASP1, CEP131, CYFIP1, CDY2B, ZNF236, SDS, DSG4, ASCC2, GOT1L1, SCMH1, PGLYRP3, CCDC169-SOHLH2, GUCA1C, SETD2, MIS12, FGD2, TSPYL2, PCYT1B, LOX, FZD2, KIAA1143,
IDE, CFAP184, PDE11A, BRPF1, CD1B, DYNC1I1, ALKBH6, OTX2, ANKRD16, OR10W1, CEACAM16, NAA35, SRSF6, TNPO3, MAGED1, KRT20, AGER, JHY, URM1, ZNF22, BIRC7, MYO5A, FAM120AOS, KLB, INCA1,
CMKLR1, SVIL, RFX2, RBMY1J, CDK15, SYCP3, DHX32, NBPF15, CIMIP1, SUCLG1, IZUMO1, RPP21, PRPF19, SSX4, PLAC8, SPAG11A, PNKP, USP35, PPP2R1A, DSCAM, RUMY4, GJC2, ZFYVE28, SPRR2E, IKBKG,
ZNF354A, TM4SF20, SMIM3, AMELX, WDHD1, ZW10, GLRA3, ASIC2, GP2, GARRE1, PITX1, STK33, PLA2G5, C19orf44, MTMR12, YIF1A, MNMIP1, NECAB3, WDR31, MEF2B, CFAP221, HIBCH, ACOX2, PCNX1, NOP9,
PRLR, KHDRBS2, POGZ, TAGLN3, PISD, IGIP, RAB11A, LRATD1, ARL14, GRHL3, ANKS1A, PRSS1, HFE, PLXNB2, SENP2, HCN3, PABPC3, NECAP1, STXBP1, HBG2, ARRDC3, MRPS5, SLC24A1, ADPGK, DCXR,
ANXA1, CCNG1, TRPC7, SLC30A2, SERPINA10, TPSD1, TUBB, RHOXF1, PNMA3, CLDN19, GATD1, TMED7-TICAM2, ACOT2, DHX37, OAT, CDA, LDAF1, COL25A1, LRFN4, LRRTM3, RNF130, MARVELD2, CDK16, GOLT1B, SCAI,
DOK4, CADM2, TUB, PKN2, IFNA2, FOXE1, SYNPR, TMEM53, MS4A10, MYOC, KRT85, CALN1, NDUFB6, CA13, NMUR1, ABCA2, CD300A, NUDT13, ZFAND4, CLIC1, LIN52, CST4, PLEKHF1, LCN8, SELP,
FOXP3, SLC16A4, ADA, ZBTB38, SNTB1, ACKR3, TBX22, CX3CR1, CEP89, CLPSL1, YTHDF1, HTRA1, ICAM4, CENPQ, CCR1, ATXN3, ZNF74, CNOT1, SERPINA1, ESYT2, SPATA31D1, GABRA1, STUB1, ACACA, ZNF230,
PITX2, IFIT1B, RPL19, NBPF11, OLIG3, TCAP, ZNF146, UTP20, HOXA10, METTL13, KIAA1328, IQSEC3, CYP2A13, KCNA7, SLC25A22, DNAAF2, SOHLH2, ACSM1, CCDC88C, SNTA1, TMPRSS2, DCTN1, KLF8, DUX4L7, C18orf54,
RAB3C, TLR10, ABI3, SEC22A, RUFY1, ARMS2, TRMT1L, RNPS1, UBQLN3, NOS3, PEX16, CCNB1, REM2, ERICH1, CBR4, HNRNPUL1, SNRPF, DRG1, SLC30A8, FAM153CP, DOCK3, RAB15, SLC44A5, GTF2I, ABCA13,
MAX, SZT2, NUP155, ABCG1, TMEM184A, CRLS1, UBAC1, ZNF189, RABL3, SPX, PIN1, ZPLD1, CIMIP5, MAGEA1, TSPOAP1, KNSTRN, SPAG7, XIRP2, GCNT3, SSBP1, CLINT1, VASN, RPL38, BHLHA15, HMGN3,
H2AJ, PAEP, LIMS1, CXCR5, TBCD, HMGN1, NCF4, POFUT1, TMC6, NFATC3, CXXC1, C11orf16, MAEA, CYTL1, ZNF93, MPP4, PIP5KL1, ADORA1, LOC642597, PRAMEF20, LZTR1, PCYT2, TP53, PIAS1, GNA12,
CDX2, HSD3B2, AGPAT3, SLC8A3, PTPN4, MIER2, GDPD1, PLA2G4B, TRIM28, RNF14, ARTN, VILL, RTCB, CLDN7, TAFA4, REM1, SPTLC1, UNC119B, CSF3R, RNASEH2C, TMEM245, CD207, GDA, SPATA25, CASS4,
CACNG7, RNASE12, GRIN1, LGALS2, GSK3B, BMX, RBMX, KDM8, PRSS56, CACNA1G, MCCC2, CLEC18A, CEACAM6, ALX3, UACA, CSNK2B, SIAH3, PMF1, PCED1A, TGM2, SAMD9L, GTF2B, ROBO1, CDKN1A, AMOTL2,
DNM1, DRICH1, CPB2, BRCA2, FBLN5, CHD4, C1QTNF7, TNFAIP6, TRIM17, SERPINB3, VHLL, LCN2, LRP8, SEMA6A, APOBEC3C, TEX13B, MUC6, ZAP70, CLASRP, SLC5A1, HNRNPC, RHEBL1, BPIFA1, IKBKE, TMIGD1,
OR5B2, PGM5, MSX1, ADAP2, NKX3-1, SNAPC1, RCN2, IBA57, REV3L, ZNF181, FBRS, PLEKHG4, MEGF10, MBNL1, MTMR11, RTL3, SLC44A2, GNPTG, CRCT1, H2AC11, SPOCD1, EXD3, ADCY9, KRABD5, SLC2A8,
CSNK2A1, EBPL, TAGAP, CYP27B1, TCF15, ADAM30, MGAT4B, SPAG17, BCAN, TOM1L2, MARCKS, ZNF559-ZNF177, RHAG, SAMD13, FGF20, DOK1, HSD3B7, LIN7C, GPANK1, CNPY1, SHFL, CEP192, LRP2BP, ZPR1, TRIQK,
SYT2, CBLB, CCDC169, ATP2C1, ALPG, ACOT7, LHFPL2, C16orf89, THRA, KRTAP10-7, NOD1, APTX, MIOX, PPDPFL, SDCBP, APCS, LRIT3, NFYA, TMEM26, FAM9B, PALMD, ATP2B3, SLC12A6, MPP1, NPM2,
FPGS, ZP3, SLC46A1, OAZ3, GGTLC2, LIPC, LINC01465, SEPTIN9, H2BW2, LRRC74A, AGK, RBMY1B, CFAP298, HSD3B1, SYK, PXK, DCUN1D3, BEAN1, TADA1, PSG4, CRYZL1, PTAFR, CHRNA4, NDUFB3, ANKRD36B,
NUMBL, CIAO2B, FLG, SLC25A1, ERN2, SVIP, TSPYL6, WDR83, CDH12, EMILIN2, ELN, NRG1, GPR35, ILKAP, NUFIP2, SEMA4G, ABCB9, MAPK6, FLJ44635, RNASET2, H2BC13, EPPIN, GGACT, CNBP, TRIM34,
RHOT2, CARD14, AMPD2, KHSRP, SNX16, PTTG1, LRRC42, THPO, OR12D2, PSMB4, STAR, KRTAP20-3, ADO, NET1, GDF2, WDR38, GTF2IRD2, GPI, ETV7, POP1, EIF4B, SLN, ZNF850, AGT, ICAM2,
C1QC, AFAP1L1, KCNE3, AURKA, DEPDC7, SIAH1, IFNA8, GSTO1, SP140, RNF44, TRPM4, RINL, NIBAN1, IFNA14, EVA1C, RBMY1D, RIN1, TCF21, KIF20A, THAP8, MRPL43, TDO2, SIGIRR, PRRX2, LIG4,
NLRP1, ZNF559, MAB21L1, YJU2B, CACNB3, P2RY6, BCL2L14, TAF1C, MYO15A, SPDL1, DCAF8, TDRD3, CSN1S1, CSMD2, USP20, NIBAN2, BPIFA2, NT5C3A, GARIN6, ZFAND5, ATP1A3, GCNT1, MLLT6, RIOX2, ZNF624,
MELTF, INPP5D, PPFIBP2, ATG9A, ERH, EPC1, TENT5B, PARS2, HSP90B1, PRDM10, CDCP1, C15orf40, RTN2, ZNF263, UBE2C, PABIR2, SLC6A13, GNAI1, FSCN2, ZNF793, PASD1, RNF31, GPR132, CRMP1, ZSCAN22,
SPAM1, TTYH1, DNM3, MYMK, ELL2, NEURL2, VCP, HNRNPA2B1, HJURP, TUBA3E, SSBP4, KCNK4, MLEC, ESYT1, C4orf33, UGT3A1, TNFRSF10B, SERPINA6, BMAL1, FFAR1, NFU1, PER2, NHERF4, SGCB, S100A1,
ORMDL2, LCMT2, RBM48, GALT, MKLN1, MMADHC, SULT1A2, MYOM2, KMT2C, ASB1, ADPRS, ZNF506, PSG2, CPT1B, UGT1A1, DMAC1, DRC10, AHSP, HSD17B8, DHRS2, DNTTIP2, HMHB1, TRIM43B, LRCH4, ZNF431,
UTP18, GUCA1A, MAOB, SEC11C, MORN4, DAPL1, PITPNM2, RAMP1, UNC45A, ST7, SNRPD2, NFKBIL1, PWWP2A, ARL6IP4, AADAT, FANCL, RARG, ARL4A, CRAT, ZNF207, KBTBD3, FAAP24, ZNF689, EPSTI1, UMODL1,
ESPNL, FAM151A, DEFB103A, CHRD, PYGB, AP2B1, SH3GL3, TRPV1, C12orf60, FSTL3, KANSL1L, CDH22, CCNO, LRRC45, MEAF6, LCNL1, CST9, CCNL2, RHOC, HIC1, PGP, SYNE3, ZNF471, CLEC3B, DMD,
TLCD1, PNMA2, TBC1D22B, MMP14, PTPRF, OR4K1, TTC33, GPR153, MSANTD3, DCTN2, SIRPD, TMEM14C, TACC1, PVRIG, ARHGDIB, MIEN1, KRT75, ADAMTSL2, HSD17B7, ETFA, STIM1, SYT1, MESP1, CCDC86, SEPTIN5,
PFKM, IL10RA, CNOT6L, CPXCR1, PDP2, SPRN, DSC3, ZNF239, TCIRG1, SERPINA12, HMSD, PTPRA, CETN2, SMARCA1, NCS1, NTRK3, TSTD2, SLFN12, METTL16, C22orf15, PTPRE, GSTM2, CLXN, NUP54, FPR2,
KNDC1, H2AC13, MTRNR2L7, TPK1, RTL10, CHRNA7, AQP12A, RAD50, APOA4, SORD, PPIAL4G, GRIA3, GABARAPL2, PLXNB1, HPS1, SORBS2, FGF1, CCL4L2, CSTF2T, LMO7, FAM221A, RALB, CCR3, GPR88, SOFU1,
EXOC6, CYB5B, FAM219A, GTF3C1, DGUOK, KLF2, NLGN1, EPHA3, NFE2L1, TMEM86B, GATAD2B, L3MBTL2, CFAP144, RFX8, S100P, POP5, CACNA2D2, TUBGCP2, PLEKHM2, SRI, ECM1, ZNF492, PHTF2, P2RY11, DYDC1,
GLYAT, GRPEL1, LOC389333, RFPL2, DDIAS, LGALS7B, TARBP2, FAM174C, ATP13A2, MT2A, PGS1, DESI1, PKIA, SOD3, GMEB2, RGS3, TMEM98, CUL9, ATG5, ALDH3A1, KLHDC10, OTOF, PHRF1, LINC02870, SERPINA4,
SLC26A3, TTC9C, FSD2, AICDA, USP37, FAM167B, SBNO2, UBE2O, SLC47A2, PCNA, SLA, RIC1, SHISAL1, PTP4A3, TIMM8B, RGPD3, MXD1, GABRB3, IWS1, MACF1, ZNF70, ZNF695, CYP2C8, GATA5, PGBD2,
GGCX, ISG20, SPINK6, ZNF80, LYVE1, DPY19L2, COL7A1, PLS3, LEF1, GDF1, CPT2, GNAT2, ARHGAP4, MOG, MAP3K3, MROH5, TMEM95, SUMF2, CFAP157, PCDH11X, BRINP3, IGSF1, DQX1, PLGRKT, ANAPC2,
PPP1R3F, FOXE3, PKD2L1, KRTAP10-3, CDH26, MAGEB16, TXLNA, NXPE3, CATSPERG, SEL1L, KRTAP12-2, TFB2M, DIAPH2, ADTRP, MECOM, KRT35, IL20RB, CIBAR2, MMP20, FRAS1, VANGL1, UBALD2, DHX36, KIAA1549L, NR4A1,
MYBPH, MLH1, AMY2B, AMZ2, STARD7, HOOK1, TRIM29, OR13A1, ORC6, SSTR1, ETV5, GLT8D2, RDH14, SLC25A23, CFHR5, SCNN1A, SLC12A8, CYB5R3, AP1M1, NUP133, RPS6KL1, TTN, PNPLA1, ZMIZ2, CARD17P,
ABCC12, LMO2, SLC17A4, ZMYND11, VPS13D, TSEN2, UBE2S, MUS81, TMCO6, CPNE1, PIH1D2, MRPS24, TMEM74B, CYP24A1, MAD2L1BP, ZBTB20, FAM110A, TCEAL5, LHPP, NLK, ARHGAP18, ACSBG2, PRR20A, RBFOX1, CABP2,
RASSF7, ABCC2, RAB3IP, PLEKHA8, PKIB, LOC643596, KCNN2, GGT1, SLC44A4, MDGA1, LSM5, INTS4, ARHGEF35, HYAL2, FXYD5, C5AR2, NEIL1, TVP23C-CDRT4, NFASC, TSPY2, TRIP4, COQ6, GRIK1, SCOC, FXN,
EIF3H, RBP3, SMAP2, SMTN, CREB3L1, FGF13, TMEM79, ZNF776, GLTP, SPATA3, SORT1, NKX6-3, COPA, GINS3, SLC38A3, CDC25C, C1orf35, HHIPL1, PIK3R3, GGTLC1, SERPINH1, LSM11, ARC, COX7A2, NDC80,
BIRC2, MMAB, RBBP9, SIX5, FBXL3, SCN2A, SKIC8, SNRNP25, PKP4, PSG5, DISP2, POTEG, ALS2, CDC6, SORBS1, P2RY13, ADNP2, EMB, RPS6KA1, BAGE4, WDR45, JAML, POT1, SLC25A32, CTLA4,
KCNIP3, GTF3A, ITPKC, OR9Q2, IFRD1, WDR6, TTC17, NEDD4L, MAP7, CUL4A, XPO7, CLEC18B, RREB1, EIF3B, C6orf58, OTULINL, CCRL2, UEVLD, CDH17, FAM221B, DLST, IGFL4, PSMD4, BAGE2, STAC2,
SLC75A1, CILP, CENPI, WDR89, TCEAL7, MAFIP, MAGEB3, VTCN1, CXCL13, DOLPP1, IL17REL, MTRFR, KRTAP10-9, F8A1, SIRPA, SYNC, SPTBN5, ITGB2, RNF181, SSR1, RHOXF2B, MSL2, SPANXN4, KIF9, SCFD2,
R3HDM1, NCAPH2, CCL3L1, CCPG1, MSX2, CPN2, TAF1A, TUBA1A, TRAPPC4, POLR3B, BAHD1, CHAD, NR1H3, ZNF24, NR5A1, DARS2, TRMT10B, GSG1, TMEM140, GHDC, RNFT2, PIP, PLAG1, ZNF215, APCDD1L,
GUK1, CXCL9, ALKBH3, HIKESHI, HNRNPK, ZNF782, XRCC6, CKB, CIMAP2, CDKL5, ABCB6, ID3, CEP57, STON1-GTF2A1L, CNDP2, DHRS7B, CLASP2, LIME1, STAB1, BCAR3, ASRGL1, EXO1, LYPLA1, MEFV, CYP2A6,
ANKHD1, CDK14, USP14, GLRX3, BAGE, PDCD1, IGF2, CBLC, EVA1A, ADGRF1, GDF5, TNFRSF1B, DEFB103B, SLC24A3, GAPDH, TPM3, LILRB3, MIER3, TCEA2, ASB12, DNAH1, STMN4, CGB7, RRBP1, ZNF683,
BTN3A2, MRPL28, MCHR2, ARHGAP15, NUP85, CDC20, TCP10L, PODNL1, CNTN5, DHX38, TSPAN32, DBP, GABARAP, CEMP1, LINC02875, ETFRF1, MAGEB1, CXorf65, TIGAR, PTP4A1, FAM227B, EGFLAM, MOB1A, MRPL41, PFKFB2,
DMKN, SPMIP2, MTHFD2, MAP3K1, DTD1, POTEH, IL20RA, RAPGEF1, RTN3, H2BC12, ARVCF, P4HA3, GGT5, ZNF518B, RUNX1, CCDC13, TRIM49D2, USP1, RMND5A, TMEM40, IL38, ARHGEF16, PPP2R5A, PHLDB2, SLC27A1,
RAD51AP2, IL11RA, RENBP, TMX1, RALGAPA2, KLHL25, LYPD5, TUBGCP5, KRT79, C8orf76, LNPEP, MAP2K3, PDIA4, TMX2, TEKTIP1, RELL1, ARHGAP8, PCID2, PGF, MRPS16, ZBED8, MRPL4, XRCC1, MAP3K13, UBE2Q1,
UGDH, CTCF, LDB2, LIPT1, ETS1, HECTD2, ACVR1C, PACSIN1, ATG13, SIM1, RDM1, UQCRC2, RUMY2, TTLL10, RBM22, CT55, DHRSX, CDC25B, RAB2B, ADRB1, KCNJ5-AS1, XKR6, ERCC3, ADGRV1, GCLC,
MTUS1, TRMT2A, DVL3, DPH2, CSNK1D, SPINK5, CNRIP1, EPB41L4B, DKK3, ZNF512B, ASPRV1, SLIRP, SYN1, ODAD3, CST6, DPT, LILRA6, HERC2, DCSTAMP, ANAPC15, RAD9A, YBEY, ZNF773, TUT1, NAPRT,
MOV10, WNT9A, SNRNP200, CD36, TJP1, CDY1B, RUSC1, C5orf15, HSD17B12, ZNF414, RGS12, NYNRIN, ZSCAN23, MRPL36, CCL4, KRT80, LRRC19, EHD3, CEP44, PTGER4, FGF4, MORC4, EPS8, IL3, KATNAL2,
TGM1, VIM, ITGAE, KCNT2, FKBP1A, CMIP, FCMR, LCOR, COG8, ZNF202, RANBP1, DEFB132, IFT172, CTAGE6, RASSF1, RILPL2, GPR146, PTPRD, GIT1, UBXN10, GOLT1A, NLRC5, FXYD3, PMAIP1, ERBB4,
ZNF557, PRDM13, SNX15, PIGV, WWC3, XRCC3, TMEM45B, STARD4, SSC4D, CUX1, ZC3HAV1, SLC26A4, CBX5, RNF5, SLC1A4, SON, N4BP3, CHCHD5, TRMT10A, ABCB8, ZNF341, POLD2, CAPSL, CCDC71, CYP7A1,
LINC02908, STYK1, SPATA31A3, CFC1B, PDCD1LG2, LMNTD1, PRKAA1, USF3, SFPQ, RASGRF1, WDR48, PGA3, PRKACA, C10orf105, MTSS2, MDH2, ASPDH, PCDH10, MVD, SACK1A, SMNDC1, NDUFAF6, CCR8, FBXO15, LMNB2,
FAM110B, PRND, TOB2, REX1BD, ASAH1, LY6D, DENND2D, SPACA3, OGFR, LIPJ, SYT10, CD4, PSMD5, PNN, RADIL, FBXO44, EQTN, DHRS4L2, NHERF2, TEF, KCNH1, TSLIG3C, MATN3, CIDEC, NXPE1,
RP1, MINAR1, FYB1, RAB1B, SUMO3, LKAAEAR1, NADK, LENG1, EXOC4, BATF2, ADH4, CTPS2, CLEC16A, ISOC2, OPN1MW2, FBXL2, MSRA, ZC4H2, GP5, EXOC3L4, DNAH2, SUPT20H, QTMAN, ANGPT1, CDC73,
DDX3Y, MKNK2, P2RY10, RABAC1, CD2BP2, HDGFL2, IP6K3, WNT9B, XAGE1B, PDCD10, STXBP3, PSMB2, CDK2, LUZP1, CXCR6, RFTN1, ATP11A, TNNT3, MYO16, COL1A1, RBMY1A1, GYS2, HCP5, GNB1L, ECE1,
ROR2, GTSE1, EVA1B, RTP4, EML5, DNAJC14, PPP1R1B, APPL2, CDK5R2, NFKBIE, TRAPPC9, RUMY1, ADAM7, GRIA1, CHPF2, LINC02901, NLRP7, RGS11, EEF1AKMT1, CLLU1, CLCNKA, CHD3, C7orf33, PCDHGC3, AURKAIP1,
LRRC73, RXFP3, ZDHHC5, HOMEZ, RARA, C11orf58, SLC33A1, DACT1, RCL1, POU3F1, MT1F, COPB1, PLCB3, ZNF419, NDUFB11, PPP6R3, DNLZ, PI4KA, VSIR, MARCHF10, ZNF439, FXYD2, CHRNA3, ABCB11, EBP,
PAQR7, TYW1, XCR1, CBS, DPF3, PBX2, HCCS, IGSF6, GAST, FABP7, NMNAT2, ITPKB, CCDC39, PTPRT, SLC25A42, ADAMTS18, CD48, YAE1, CAP2, SCP2, ORC4, CACHD1, CRIPAK, GSN, RHO,
FYCO1, SYVN1, CPEB3, CTPS1, AQP4, SHROOM1, KIF5C, ATCAY, KATNA1, PRDX3, AKR1C4, SYT4, PHAX, ARAP1, HNRNPU, GLRX5, PAIP2B, ADGRF4, SAXO6, TSPAN19, EMC9, ADAMDEC1, DNAJC7, RGCC, GPATCH2,
PRR20D, ENO1, ZBTB7C, C6, SAA2, PIKFYVE, TAX1BP3, NUDC, SEC11A, S100A10, NEIL2, FEZ1, CPS1, PIGO, TSPAN18, ASF1B, DCP1B, ABCG5, NAT1, POMGNT1, APOBEC3A, CHRNB3, MYO10, TFAP2A, CARTPT,
LOC649330, FAM222A, PUS10, CLCNKB, TMEM185A, VSIG4, CATSPERE, ARFGAP2, NGFR, BTBD7, GPR108, CYBB, RNF166, TOX2, SLC1A1, RPS4Y1, OPLAH, EXOC2, MTRNR2L6, PUSL1, SGMS2, MIGA1, IGFALS, PLA2G12B, ADH1C,
MCFD2, BTG1, DDB1, HSPA6, KRT81, TSN, STXBP5L, NUDT6, MRO, SPESP1, LCN10, RIOK1, GNAI2, ZCCHC3, ZBTB5, PXYLP1, EOLA2, ADAM8, HORMAD1, PMF1-BGLAP, MAP3K12, PGD, PRMT1, ULK3, ATP6V0B,
PIK3R5, H3C7, SPATS2L, UPF2, GSTA3, TSGA10IP, NIM1K, CLDN15, SLC39A12, PAM16, CRIP2, NDUFAF2, HOXD8, ARX, PODXL2, PDE4B, PPIL1, CCNF, PCP4, COQ10B, ALKBH2, MSANTD1, CD248, CNR2, CCL18
